Organism: Homo sapiens
Source: Enrichr library Rummagene kinases
Set type: gene sets mined from supplementary tables of open-access papers
Resource: https://rummagene.com/

Genes (30):
- MST1R (macrophage stimulating 1 receptor)
- CASP8 (caspase 8)
- CSF3R (colony stimulating factor 3 receptor)
- MERTK (MER proto-oncogene, tyrosine kinase)
- JAK1 (Janus kinase 1)
- CD79A (CD79a molecule)
- FGF3 (fibroblast growth factor 3)
- ID3 (inhibitor of DNA binding 3)
- ARAF (A-Raf proto-oncogene, serine/threonine kinase)
- NTRK1 (neurotrophic receptor tyrosine kinase 1)
- DDR2 (discoidin domain receptor tyrosine kinase 2)
- TET2 (tet methylcytosine dioxygenase 2)
- PIK3R1 (phosphoinositide-3-kinase regulatory subunit 1)
- FLT3 (fms related receptor tyrosine kinase 3)
- PBRM1 (polybromo 1)
- FANCC (FA complementation group C)
- ERBB2 (erb-b2 receptor tyrosine kinase 2)
- BRCA1 (BRCA1 DNA repair associated)
- RAD51C (RAD51 paralog C)
- NF2 (NF2, moesin-ezrin-radixin like (MERLIN) tumor suppressor)
- GNAQ (G protein subunit alpha q)
- CDKN2A (cyclin dependent kinase inhibitor 2A)
- SPEN (spen family transcriptional repressor)
- MAP2K4 (mitogen-activated protein kinase kinase 4)
- VEGFA (vascular endothelial growth factor A)
- AXL (AXL receptor tyrosine kinase)
- PRKCI (protein kinase C iota)
- SGK1 (serum/glucocorticoid regulated kinase 1)
- KIT (KIT proto-oncogene, receptor tyrosine kinase)
- RICTOR (RPTOR independent companion of MTOR complex 2)

Set: PMC7877356-CAM4-10-529-s001.doc-0-ABL1 ABL1
Study: PMC7877356
